Organism: Caenorhabditis elegans
Source: Alliance of Genome Resources disease annotations
Evidence codes: IEA electronic annotation

Associated genes (2):
- nmat-1 (Nicotinamide-nucleotide adenylyltransferase): implicated via orthology, IEA based on NMNAT1 (Hsa)
- nmat-2 (Nicotinamide/nicotinic acid mononucleotide adenylyltransferase 2): implicated via orthology, IEA based on NMNAT1 (Hsa)

Disease: spondyloepiphyseal dysplasia, sensorineural hearing loss, intellectual developmental disorder, and Leber congenital amaurosis
A syndrome characterized by early-onset retinal degeneration, sensorineural hearing loss, short stature, vertebral anomalies, epiphyseal dysplasia, and motor and intellectual delay that has material basis in homozygous or compound heterozygous mutation in NMNAT1 on chromosome 1p36.22.
Identifier: DOID:0112290
Synonyms: SHILCA; SHILCA Syndrome; SPONDYLOEPIPHYSEAL DYSPLASIA, SENSORINEURAL HEARING LOSS, IMPAIRED INTELLECTUAL DEVELOPMENT, AND LEBER CONGENITAL AMAUROSIS
Parent terms: is a autosomal recessive disease; is a spondyloepiphyseal dysplasia; is a sensorineural hearing loss; is a intellectual disability; is a Leber congenital amaurosis; is a syndrome
